Organism: Drosophila melanogaster
Source: Alliance of Genome Resources disease annotations
Evidence codes: IEA electronic annotation

Associated genes (4):
- Mrm2 (Mitochondrial rRNA methyltransferase 2): implicated via orthology, IEA based on MRM2 (Sce)
- mt:CoIII (mitochondrial Cytochrome c oxidase subunit III): implicated via orthology, IEA based on MT-CO3 (Hsa)
- mt:ND1 (mitochondrial NADH-ubiquinone oxidoreductase chain 1): implicated via orthology, IEA based on MT-ND1 (Hsa)
- mt:ND5 (mitochondrial NADH-ubiquinone oxidoreductase chain 5): implicated via orthology, IEA based on MT-ND5 (Hsa)

Disease: MELAS syndrome
A mitochondrial encephalomyopathy that is characterized by mitochondrial myopathy, encephalopathy, lactic acidosis, and stroke-like episodes, has symptom myalgia, motor weakness, headaches, seizures, and stroke-like episodes with acute hemiparesis and severe headaches, and develops_from mutation in mitochondrial genes including MT-TL1, which encodes tRNA proteins.
Identifier: DOID:3687
Synonyms: JUVENILE MYOPATHY, ENCEPHALOPATHY, LACTIC ACIDOSIS AND STROKE; MELAS; mitochondrial encephalomyopathy, lactic acidosis, and stroke-like episodes; Mitochondrial Myopathy, Encephalopathy, Lactic Acidosis, And Stroke-Like Episodes; mitochondrial myopathy-encephalopathy-lactic acidosis-stroke; mitochondrial myopathy, lactic acidosis, stroke-like episode
Parent terms: is a brain small vessel disease; is a syndrome; is a mitochondrial encephalomyopathy; is a Metabolic Brain Diseases, Inborn
